GO term: transmembrane receptor protein tyrosine kinase inhibitor activity
Species: Mus musculus
Database: Gene Ontology annotations
Description: Binds to and stops, prevents or reduces the activity of a transmembrane receptor protein tyrosine kinase.
Identifier: GO:0030293
Parent terms: is a protein tyrosine kinase inhibitor activity; is a signaling receptor inhibitor activity
Aspect: molecular function
Evidence codes: IEA electronic annotation; ISO sequence orthology

Genes annotated directly (1):
- Ptprb (protein tyrosine phosphatase receptor type B): enables, IEA; ISO
